Organism: Escherichia coli K-12 MG1655
Source: iModulonDB, dataset modulome
Method: independent component analysis of an RNA expression compendium
Expression variance explained: 0.16%

Member genes:
- ptsG (b1101): glucose-specific PTS enzyme IIBC component [Carbohydrate transport and metabolism]
- manX (b1817): mannose-specific PTS enzyme IIAB component [Carbohydrate transport and metabolism]
- manY (b1818): mannose-specific PTS enzyme IIC component [Carbohydrate transport and metabolism]
- manZ (b1819): mannose-specific PTS enzyme IID component [Carbohydrate transport and metabolism]
- yobD (b1820): conserved inner membrane protein YobD [Function unknown]
- flhD (b1892): DNA-binding transcriptional dual regulator FlhD [Transcription]
- malT (b3418): DNA-binding transcriptional activator MalT [Transcription]
- mtlA (b3599): mannitol-specific PTS enzyme IICBA component [Carbohydrate transport and metabolism]

iModulon: Phosphotransferase iModulon
Regulator: Crp+Mlc
Function: Phosphotransferase-mediated glucose import; maltose transport and catabolism
Category: Carbon Metabolism
Overlap with the known regulon: precision 62%, recall 50%
